microRNA set: Chagas Disease
Species: Homo sapiens
Database: miEAA, HMDD precursor

microRNAs (1):
- hsa-mir-208a
